Gene list: protein transporter activity
Species: Homo sapiens
Database: Harmonizome dataset GO Molecular Function Annotations 2015
Description: Enables the directed movement of proteins into, out of or within a cell, or between cells. (Gene Ontology, GO_0008565)
Link: http://amigo.geneontology.org/amigo/term/GO:0008565
Set type: molecular function

Genes (82):
- ABCG1 (ATP binding cassette subfamily G member 1)
- AP1B1 (adaptor related protein complex 1 subunit beta 1)
- AP1G1 (adaptor related protein complex 1 subunit gamma 1)
- AP1G2 (adaptor related protein complex 1 subunit gamma 2)
- AP1S1 (adaptor related protein complex 1 subunit sigma 1)
- AP1S2 (adaptor related protein complex 1 subunit sigma 2)
- AP1S3 (adaptor related protein complex 1 subunit sigma 3)
- AP2A1 (adaptor related protein complex 2 subunit alpha 1)
- AP2A2 (adaptor related protein complex 2 subunit alpha 2)
- AP2B1 (adaptor related protein complex 2 subunit beta 1)
- AP2S1 (adaptor related protein complex 2 subunit sigma 1)
- AP3S1 (adaptor related protein complex 3 subunit sigma 1)
- AP3S2 (adaptor related protein complex 3 subunit sigma 2)
- AP4B1 (adaptor related protein complex 4 subunit beta 1)
- AP4S1 (adaptor related protein complex 4 subunit sigma 1)
- ARFGAP3 (ARF GTPase activating protein 3)
- AZGP1 (alpha-2-glycoprotein 1, zinc-binding)
- CALCR (calcitonin receptor)
- CALCRL (calcitonin receptor like receptor)
- CCT6B (chaperonin containing TCP1 subunit 6B)
- CHMP7 (charged multivesicular body protein 7)
- COG2 (component of oligomeric golgi complex 2)
- COG3 (component of oligomeric golgi complex 3)
- COX18 (cytochrome c oxidase assembly factor COX18)
- CSE1L (chromosome segregation 1 like)
- EIF4ENIF1 (eukaryotic translation initiation factor 4E nuclear import factor 1)
- GPIHBP1 (glycosylphosphatidylinositol anchored high density lipoprotein binding protein 1)
- HIKESHI (heat shock protein nuclear import factor hikeshi)
- IPO11 (importin 11)
- IPO5 (importin 5)
- IPO9 (importin 9)
- ITGB1BP1 (integrin subunit beta 1 binding protein 1)
- KPNA1 (karyopherin subunit alpha 1)
- KPNA2 (karyopherin subunit alpha 2)
- KPNA3 (karyopherin subunit alpha 3)
- KPNA4 (karyopherin subunit alpha 4)
- KPNA5 (karyopherin subunit alpha 5)
- KPNA6 (karyopherin subunit alpha 6)
- KPNA7 (karyopherin subunit alpha 7)
- KPNB1 (karyopherin subunit beta 1)
- LRP1 (LDL receptor related protein 1)
- MCL1 (MCL1 apoptosis regulator, BCL2 family member)
- MLC1 (modulator of VRAC current 1)
- NUP42 (nucleoporin 42)
- PGAP2 (post-GPI attachment to proteins 2)
- RAB4A (RAB4A, member RAS oncogene family)
- RAMP1 (receptor activity modifying protein 1)
- RAMP2 (receptor activity modifying protein 2)
- RAMP3 (receptor activity modifying protein 3)
- RANGRF (RAN guanine nucleotide release factor)
- RAP1A (RAP1A, member of RAS oncogene family)
- RUFY1 (RUN and FYVE domain containing 1)
- SEC61G (SEC61 translocon subunit gamma)
- SEC62 (SEC62 preprotein translocation factor)
- SEC63 (SEC63 protein translocation regulator)
- SNUPN (snurportin 1)
- TIMM10 (translocase of inner mitochondrial membrane 10)
- TIMM17A (translocase of inner mitochondrial membrane 17A)
- TIMM17B (translocase of inner mitochondrial membrane 17B)
- TIMM22 (translocase of inner mitochondrial membrane 22)
- TIMM23 (translocase of inner mitochondrial membrane 23)
- TIMM44 (translocase of inner mitochondrial membrane 44)
- TMCO6 (transmembrane and coiled-coil domains 6)
- TOMM20 (translocase of outer mitochondrial membrane 20)
- TOMM22 (translocase of outer mitochondrial membrane 22)
- TOMM40 (translocase of outer mitochondrial membrane 40)
- TOMM5 (translocase of outer mitochondrial membrane 5)
- TOMM7 (translocase of outer mitochondrial membrane 7)
- TOMM70 (translocase of outer mitochondrial membrane 70)
- TSNAX (translin associated factor X)
- USO1 (USO1 vesicle transport factor)
- VLDLR (very low density lipoprotein receptor)
- VPS26A (VPS26 retromer complex component A)
- VPS26B (VPS26 retromer complex component B)
- VPS26C (VPS26 endosomal protein sorting factor C)
- VPS29 (VPS29 retromer complex component)
- VPS35 (VPS35 retromer complex component)
- XPO1 (exportin 1)
- XPO5 (exportin 5)
- XPO6 (exportin 6)
- XPO7 (exportin 7)
- ZFYVE16 (zinc finger FYVE-type containing 16)
